Organism: Homo sapiens
Source: GTRD 20.06 (part 2 of 4)
Method: at least one ChIP-seq meta-cluster of the factor in the promoter, -1000 to +100 bp from the transcription start site

Bound genes, continued:
CFAP74, FRAT1, GLCE, ENSG00000254786, TRMT10BP1, BMP4, AC010319.5, EIF5, NOP14, ENSG00000225850, AC005746.2, ENSG00000249738, ARNT, WDR83OS, SIRT3, HGS, OAZ1, IKBKB, ERBB3, SLC16A10, PTPN22, SAP30L-AS1, SLC7A6, JADE3, ABR,
KDM2B, ENSG00000268157, DEDD2, PRANCR, UVSSA, ENSG00000233203, GNG7, AC021016.3, PHC1, IFT74, NEMP2-DT, ZNF568, AC009495.3, OBSCN-AS1, MBNL1, SNORA14B, TNPO3, ARID4A, SACK1D, AC093152.1, PIK3CA, FBXW7, PPIB, ASB15-AS1, TIGD4,
CPEB2, SEMA3D, ENSG00000283602, BOLA3-DT, ZNF236-DT, DMP1-AS1, H2BC18, CTBP1-DT, EEF2K, PRR3, TNFAIP8, NTN1, RPL8, GNAS, MS4A14, ETF1, ENSG00000270202, PDCD6, RCC2, SLC16A1, CYB5R4, ABCA3, DHRS3, RFX7, MT-TN,
NCBP2AS2, AC099541.1, NIP7, PPP1R35-AS1, AMMECR1, DMWD, CDC42, SMIM12, CCL28, NUBP2, GTF2H5, METTL2B, CSF2RA, RPL17-C18orf32, PAQR3, NKX6-3, MRPL50, TRPV3, CLASP1, CAMK2G, DUSP15, CLVS1, MIPEP, GADD45G, PTBP3,
SLC22A5, MOB3B, FOXK2, ENSG00000261242, SVOP, ARMH1, LMO7, RHOT1, HEG1, RAB44, GFI1B, AC008443.4, ENSG00000260249, ENSG00000248727, LINC03133, ENSG00000255663, TLR3, GRM1, MYO1A, MIR4512, RBM27, ZNF774, CDH23, LMF1, SLC6A6,
SCARB2, UBE2D2, ASNSD1, NGEF, CEACAM21, PRKCQ, NOS1AP, LRRC32, LOC124900275, ENSG00000229582, RESP18, PLEKHM2, HEATR5A-DT, SAFB2, ULK4P2, ENSG00000214533, RNU1-38P, TTC5, LINC02683, GMPPA, AC021594.1, ZNF346, PRKCH, ENSG00000258633, MIR3681HG,
CNGA1, ENSG00000236255, ADIPOR2, FURIN, VOPP1, AC005342.2, ENSG00000278708, RBBP8, MKRN1, MANF, POM121, NR1H3, ATP6V0A1, ENSG00000264920, AC021678.2, POMK, LINC00471, COMMD6, NPSR1-AS1, ENSG00000279198, GNG4, ENSG00000279601, ENSG00000233720, SRPRB, MSRB1,
SH2B3, LRRC37A3, HDAC4, GFER, ZSWIM3, ENSG00000232909, MEIS1, RPL10A, ILRUN-AS1, DPYSL2, MLEC, RWDD2A, CCT6A, CABP1, RAP2C, CCDC196, ZNF473, ENSG00000273217, SCIMP, HSD11B2, GRM2, CHML, ENSG00000259788, AKIRIN2, PRR5L,
GJC3, EFHC2, ITK, AURKAIP1, AC069209.1, ANO10, TCF7L2, DDX41, NR3C2, FNIP2, ZNF321P, TRIM44, LRBA, SYT14, NBPF14, MAP4K3-DT, DKC1, CFH, GOLM1, RNU4-2, NTN4, REN, TRIM2, QSER1, RPS11P4,
INPP5A, KIF3C, RNASEH1, CDKN2AIP, TMEM121, ENSG00000063587, NOL4L, MYH9, HSP90AB1, NUCLEOLIN, NKD2, LINC01176, ENSG00000280104, PDE2A-AS1, SEPTIN11, ZBTB3, UBAP2, MIR3199-2, EFL1, LOC124900526, PTPRN2, LINC02899, AC106874.1, ICA1L, TMEM78,
HTR7, FCHO2, PARP14, SPPL2A, SLFN11, BCAP29, TMEM11-DT, GSDMD, DTX2, SGSH, HMGCL, AC137630.3, AP001412.1, SERTAD3, SACK1A-AS1, BPNT2, XPO5, SYTL2, ALDH1L1, CPT2, SNAI3, PRC1, NEDD4L, LAMP3, ESAM,
SNORA80D, HPCAL1, STON2, MED8, ARMCX5, TRIM21, AC022784.3, CDC26, ENSG00000236269, PHF1, OTUD7A, ZZZ3, CDIP1, RN7SL708P, MAPK10, BCL2, AC005324.5, ENHO, UBE2E2-DT, KNL1, MAN2A2, IFI35, LOC101927687, IRAG1-AS1, ENSG00000280167,
ASAP1, UBA6-DT, HSP90AA1, ENSG00000260420, CUEDC1, ENSG00000234699, DENND4B, TNK2, DEK, SCGN, ITPKC, CTSD, CLEC6A, AC007950.2, DBNL, NSRP1, DYNC1I1, EARS2, MIR3143, PJA2, METTL2A, SCUBE1, NCAM1-AS2, ENSG00000274020, OSBP2,
MYO15B, EOGT, TMEM200B, ESRRA, SLC22A4, TBC1D9, ELP5, MIMS2, FAM120AOS, HPX, DYM, SMUG1, CYP1B1, KPNA2, ENSG00000235042, SMG1P1, CIDEB, IL17RD, LANCL2, GSTO2, BEST1, SIPA1L1, RPS9, PTK2B, MMP17,
ENSG00000224032, SLC8A2, ZFYVE28, AC093904.1, ENSG00000233626, ERRFI1, ZNF77, SYP, AIF1, RNF135, GNB1-DT, MIR6813, VNN2, AC011450.1, NHSL3, CCDC42, MED22, RPS7, NR2E1, ENSG00000243300, GPX4, ACTL6B, SLC2A4, HRAS, ENSG00000217862,
NDUFA2, LTBP3, ENSG00000255139, SHMT2, PRXL2C, REEP6, PTX3, AL354824.1, ENSG00000251003, GTSF1, MDM2, TMEM147, ENSG00000229931, MELTF-AS1, HSP90AB3P, LINC03057, SEC24B-AS1, ENSG00000237879, CHST8, EGOT, M1AP, TMEM145, MNDA, TMEM176A, CBX5,
REV3L, TDRG1, GALE, SAT1-DT, IGKC, ENSG00000232208, CD37, SIMC1, RNF31, NEIL2, PRKAA1, DDHD1, KREMEN2, AC135279.4, ENSG00000215440, NUDCD1, ADGRF3, TEX264, PARP12, DHX37, SLF2, PPP1R36, ZSWIM7, CUL7, AC007220.1,
TOR1AIP1, WASHC2C, DNAJC6, AC008808.2, SMC6, PIK3R6, AP001269.4, PPIL6, ENSG00000283197, PER1, IPO5, ACY1, IFIH1, LGALS2, NDST1, FUBP1, DAP3, ENSG00000280417, IST1, ENSG00000259702, ENSG00000202216, KHDRBS1, FBXO25, ENSG00000272410, VRK1,
FAM135A-AS1, FTCDNL1, ALKBH2, ENAH, MAP4K1, LITAF, ZIC4, ENSG00000176700, TRADD, SMARCD1, HMG20A, RHBDD1, TEX9, SNX25, PLPP6, KIAA1328, ITIH1, CASKIN1, TRIM67, CREB3L4, AC008622.2, PLEKHA8, ITIH4, AC022113.1, ENSG00000265794,
ZBTB34, GSTO1, ENSG00000283619, ENSG00000260498, UQCC5, IRF5, MOB3C, SEM1, SHLD2P1, TRAJ31, SETD5, ENSG00000253269, MTBP, IL3RA, MACROH2A1, ENSG00000259251, SSBP1, SCAPER, UACA, SLC9B1, ARAP1, SNTB1, PARP16, CDT1, AKAP1,
POMP, MAPRE3, SCG5, RPL7A, NELFCD, TRHDE, MX2, LOXL4, PDXK, ERCC5, MIR3680-1, RASAL2-AS1, NUDT9, Z99572.1, OR10AA1P, ERFE, TBC1D17, LRRK2, SLC2A11, WDR37, CREM, EFCAB13, PCNT, DMRTA2, ESCO2,
VPS13D, AP000721.2, ENSG00000267658, ARRB1, TMEM259, UTP15, CACNB4, HDAC1, ENSG00000197912, AC008572.1, ZC3H12C, CIAO2A, CARS1, GAREM1, CXCL16, ZNF33B, UBE2F-SCLY, ENSG00000188185, RPL11, EIF4G2, ENSG00000196205, CSTA, STAU2-AS1, AIDA, LINC02518,
ENSG00000272057, IGLV3-10, EXOC8, ENSG00000277957, IGHV7-27, PKP4, B4GALT1, PDCD10, SP100, BACH2, AL451007.2, FMN2, PYCR2, PAIP1, USP7, EVPLL, FAR2-AS1, CDKL1, RRAGC, ACYP2, MIR4706, ADRA1B, TRIP4, UXS1, CAP1,
LOC105370103, ENSG00000260526, SPSB4, ETFB, AC104123.1, ENSG00000278324, PDXDC2P, LINS1, JMJD4, PTGER4, MIEF1, RPL7P18, AL732314.6, CD93, CPSF2, BEGAIN, SUPT20H, NINJ2, FBXO16, S100PBP, ASB1, SGTB, UTRN, SPRTN, MAP2K5,
ENSG00000236008, STRBP, ENSG00000233155, TFR2, TM4SF19, ENSG00000228044, RPL26P13, ENSG00000250362, ENSG00000259474, MGST1, IFNAR2, AC073342.2, ENSG00000252719, DESI2, GIT1, TLK2, POLR3B, LYSET, SYNC, CCDC116, AP000919.4, SNORA80B, SRPX2, PAPOLA, LHX6,
IL7R, CEBPA, SLAMF9, ULBP1, FAAH, ENSG00000272967, AK5, IMPDH2, SLPI, IFIT5, SNX14, NYAP1, RAB11A, AC100778.2, LOC283683, FGD4, SLC45A4, ACP1, ENSG00000249846, ZNF696, INPPL1, GCC2-AS1, hsa-mir-423, FBXL13, TXN,
ARHGAP33, ENSG00000256646, ORC5, ENSG00000197582, ZWILCH, C8orf44, PLAT, RPL10AP4, GEN1, PINK1, ENSG00000258256, RPL37, CDC5L, AL356859.1, GKAP1, KDM2A, SLC15A4, TBC1D14, TMEM105, PEDS1-UBE2V1, SUMO3, NOMO2, SUPT3H, LHX2, SCYL2,
TADA2A, INPP5F, NUP205, TTC21A, ZNF792, NSMAF, ZBTB14, SNORD101, IRX3, FASN, LINC00347, NLN, ENSG00000280607, SLC41A3-AS1, LIPA, AP3S1, PRNT, STIM1, C20orf96, ENSG00000227671, IVD, RPSAP46, ZNF558, ENSG00000182621, GMDS-DT,
ZBED8L, PCNX2, PHKB, SMAP2, DTNA, PSD3, CEP78, COX20, ENSG00000262583, UNC13D, PCNAP4, LOC101927993, SNAI2, SCN8A, COX5BP2, TM2D3, LOC101927344, CHD9, NUDT17, ISG15, AC022007.1, FLT3LG, ENSG00000260493, ENSG00000236527, STK32C,
GPHN, LRP5, KRIT1, LINC01558, ENSG00000271991, FAR1, PAN2, LOC101926964, MAPK8IP2, CYB5R2, ZNF41, LINC00327, FAM133B, TTF1, ZNF487, ENSG00000227201, AL133410.2, Vault, NEURL2, AC022509.3, KLLN, ENSG00000203761, ENSG00000226773, CD72, WDR73,
PCMTD2, SPHK1, NLK, MED13L, CALCR, EPM2A, SEL1L2, GTF2IP4, CLEC4OP, RNASET2, TP53TG5, ARHGEF37, WNT2B, DDIT4, FOXK1, PLEK, SDE2, HAPSTR1, GLI4, ADAMTS17, CCR2, GEMIN7, ENSG00000277035, GUCY1A2, RIC8A,
NSMCE1, NRARP, AP4B1, TYMP, DMAP1, ELOVL7, GPHRA, AL158151.4, TEAD3, SNHG28, HDAC11-AS1, NFE2L2, MOK, SNORA50C, ENSG00000235237, HIC1, ENSG00000258658, WIPI2, PDZD2, ENSG00000224896, RPS6KA5, PSPH, EXTL3-AS1, CTDSP2, RNY3P11,
DAP, CD1D, MSTO1, ENSG00000150526, DENND6A-DT, ST7-OT4, MRPL36, SMG7, ENSG00000229386, TMEM154, ING2, ENSG00000277460, CALB2, PXYLP1, BCL2L10, LINC01293, NUB1, EIF3K, CRACR2A, MORF4L2, SASH3, SAFB, TLE1, BTNL8, EEF1A1P23,
SPICP4, BEND5, ARMC2, RO60, AC100778.3, SELENOW, SH3BGRL2, GCAT, TMEM30A-DT, CAPN8, SLC41A1, TMEM175, STAP1, WBP2, HNRNPA2B1, SUGT1-DT, PACC1, STAG1, ENSG00000233098, SEC13, IGSF11, RFFL, ENSG00000230526, SNORA13, CD84,
AC012368.1, CRACR2B, RHOU, FOXRED2, AL137802.2, CELF3, ATF3, DICER1, SPINT2, CPNE8, FAM227B, AC012358.3, MND1, RPL7, CCR3, CD180, MTMR3, ADNP, ASS1, AC068051.1, ENSG00000234350, OSBPL9, EMC1, INSIG2, AGPAT4,
CASKIN2, TMEM114, SGMS2, GON4L, SLTM, MICOS10-DT, CARHSP1-DT, RNU4-14P, SDHAP4, SERP1, FAM171B, ZFTA, AC015849.3, KLF13, NRTN, METTL8, PSMD8, WWC1, TNFRSF19, DPH7, ENSG00000261553, SNAPC5, PPP3CB-AS1, ENSG00000281332, FER,
SOAT1, PRICKLE4, BOP1, HDDC3, AL450468.2, ENSG00000231991, GNA13, MCM3AP, MIR5087, NUTM1, AREG, SFMBT2, INTU, FAM120C, BATF2, ENSG00000214559, TBC1D31, ENSG00000271980, USP27X-DT, MRPS15, HIF1A-AS3, NTMT1, RNU2-37P, GTPBP3, PDIA5,
DNAJC27-AS1, ZDHHC6, CLGN, RUVBL1-AS1, ZNF7, SETDB2, ITGA3, EID1, FAM187A, C1QTNF6, TIMP2, BMPR2, AVPR1B-DT, RAB17, ENSG00000231544, AC018653.3, RNF38, ZNHIT2, CMKLR1, PIEZO1, HILPDA-AS1, FTCD, KLHL6, AC096920.1, ENSG00000176124,
MAPK1, PPP2R5C, TUBB4A, OSBPL3, SLC24A4, MYCBP2-AS1, SFXN2, LYPLAL1-DT, FAM167A, PMEL, AC073530.1, C6orf89, PLAG1, C1orf105, CLK3, LINC02090, ITGA2B, ENSG00000283553, ATP6V0CP3, GIMAP1-GIMAP5, UMLILO, DCXR-DT, GRIK1-AS3, RN7SKP190, ENSG00000280571,
PLAGL2, FOXO1, ARL5A, RNF19B, ADGRE5, INTS6-AS1, GTF2H1, MDGA2, SMG5, GNA14-AS1, C10orf95-AS1, AP001180.2, LOC105375878, SGPL1, HEXB, COG8, FBXL15, NAXEP2, CLPX, DHDH, PLA2G2C, ST7-AS1, SRPK2, LINC01433, ENSG00000247324,
MAP2K4, PHACTR2, GPR3, RNU6-1306P, AC005753.1, MPP3, ZNF436, EEF1A1, RN7SL181P, CLPB, SLC60A2-DT, ENSG00000258417, NADK, KIAA1614, FRA10AC1, GBGT1, ENSG00000279791, KDM6A, MEGF9, GAD1, PSIP1, JAK2, AC116025.2, PSMG1, XKR4-AS1,
SEH1L, NUP85, ERLIN1, PRKAR1A, COTL1, FMC1, UBQLN4, MIR4515, IL4R, ENTPD6, NEDD9, Z82244.2, TSLIG1, EIF3J-DT, SLAMF7, IL12RB1, OOEPP2, MMAB, CROT, AC002480.4, ADAMTS3, KPNA1, ENSG00000228624, LERFS, IL10,
SPI1, CES1, EAF1, C1orf159, PRELID1, ENSG00000258376, MLST8, LRRC8C-DT, PSME4, IGLV4-3, POU4F1, OSR2, TMEM138, MAPT, MT2A, TSC22D3, MIR1224, DYNC2H1, TDRKH-AS1, LOC124900428, DNAJB9, PRDM11, PPP5C, AOAH, DLG1-AS1,
AL161668.1, SNORA9, OSBP, MAN1C1, LINC01778, ADAM29, GALNT3, TMEM217, GCFC2, HMGB2, ENSG00000226864, AC007881.3, ENSG00000253395, CLDND1-AS1, CSE1L, USP20, TMEM9, LINC02985, CTNNA1-AS1, PARP8, DPCD, NPHP4, MAP3K5, DCXR, DNPEP,
ENSG00000267598, GPX1, RNF14, AKAP8L, TIRAP, PBRM1, OAS1, GSK3A, LINC02209, OR1F2P, CENPS, KIF3B, GATA6-AS1, ROBO3, COPS7B, MIR648, KPTN, UNC119, ABLIM3, LINC00240, RAB26, POLH, ENSG00000235151, ASGR2, LINC00910,
ATP6V0A2, PLSCR1, NFRKB, ENSG00000259068, YY1AP1, ARMC8, MYO1C, IFT25, MEF2C, RPTOR, SNAI1, ZNF25, AP001189.5, DDX11L10, GABBR1, LHFPL2, FYB1, BST1, ACVR1C, DECR1, RWDD4, TMEM63A, SEL1L3, FGFR1OP2, THUMPD2,
KIF20B, ITGA6, PACS1, RIC8B, IDI1, LOC124901355, H4C8, RAG1, ENSG00000232174, NDUFC1, TAOK1, AC134312.6, RNA5SP60, TANGO2, CTSB, RNA5SP41, DNAJC2, ENSG00000255198, RPL13AP20, ENSG00000224666, ENSG00000267740, SDHAF1, ASTN2, LINC00968, AC012065.1,
CCDC78, CHMP5, FZD4, REXO4, STAG3L3, IQGAP1, CYBB, SP7, ENSG00000214900, LAPTM4B, FRMD6, TNPO1, AC105105.1, MECR, JDP2, FBXO48, CRK, PPP1R10, CPTP, MTF2, ZSCAN26, RGS20, BABAM1, SCLY, FLI1,
TMED7-TICAM2, B4GALT3, ENSG00000258754, LOC124904137, CLEC4M, TACC3, RN7SL38P, LINC01322, DCUN1D4, H2BC12, CHRNB4, MIR760, BICRAL, LINC03100, KHK, CSPG4, ZNF619, LINC02608, ENSG00000250488, RPL14, EBF2, LY6G5C, BCAT1, ENSG00000234232, AC090948.2,
CCDC162P, TXNRD2, MCAT, ENSG00000230313, CCDC32, VAT1L, MTCO3P12, RBX1, RPS23, ENSG00000223478, DERA, SCAP, RHOT2, TRGV7, ENSG00000257830, MYO7A, RNU7-1, UNC119B, PEX2, GBE1, CCDC92, AC026458.2, GCNT2P1, NAGLU, NBPF11,
ZMYND19, AC068189.1, PMS2P7, ENSG00000214189, TTC41P, NTS, ALOXE3, RNU6-465P, RAB14, IMP4, ZNF570, BCL9, CDK18, TAF2, ENSG00000281741, GLRA1, AC126773.6, DYNC2I2, RNF166, WSB2, ENSG00000279841, HCG20, TMEM184B, MTHFD1, AL442638.1,
Z97205.1, ENSG00000229291, RN7SL346P, CRLF2, UBE2K, ENSG00000228801, AP001267.1, ENSG00000261416, ENSG00000267121, TMEM87B, MBD3, SHLD3, PIGO-AS1, LRMDA, ENSG00000231584, FDFT1, ENSG00000259827, MYO1B, SAMD9L, STUM, LOC101929270, MIR3178, ATP13A2, RMND1, NLRC4,
ENSG00000250654, PDGFRL, SNN, ENSG00000256500, ALMS1, ENSG00000230138, ZBTB7A, AC108134.2, SGSM2, TXNL4A, RPL35AP3, CDR2-DT, VARS2, ABCF2, MGRN1, GDPD5, NR2C1, NR4A2, IQGAP2, LINC01852, ZNF516-DT, VPS51, EPG5, CARHSP1, HK2-DT,
AKAP13, OTUD5, SEC14L5, DICER1-AS1, MIR7-2, HBS1L, LGALS12, MGC16275, GEMIN6, LRRC63, GLUD2, CPNE5, AC010997.2, URAD, AZIN1, GNPDA2, BTBD16, MYOM1, HK1, RPS20P20, MAU2, PYGO2, SUGT1P1, ENSG00000257390, HNRNPA1,
LBR, NKIRAS2, ADAMTS6, ZNF14, AL162258.2, TSNAXIP1, R3HDM2, RPL23AP5, CCR5, MYADM, PRDX1, ENSG00000250762, MLYCD, ZNF616, MS4A6A, P3H4, CYB561A3, TAF9, HM13-AS1, TEAD1, EFHD1, AL353732.1, ATN1, HCG25, ARL14EPL,
AC010735.2, JTB-DT, HIBADH, PACRGL, CCDC102A, CENPE, CFLAR, PELI3, FAM241B, SIRT7, GAB3, GNAI2, CMIP, SERPINF1, SLC1A4, PARVB, BANK1, ENSG00000247735, SMARCAL1, SERPINB8, POLI, VIM, GLB1, SLC2A1-DT, MAGI2,
DPEP1, ABI3, SFTPD, USP6NL, BRD4, GRHPR, EXT1, ENSG00000251015, DENND1A, ZBTB11-AS1, CDC42BPG, CHAC1, ZNG1A, AGBL3, FSD1L, RNF7, FBXO34-AS1, CLDN16, MPC1, AC145285.2, EXOC3L1, ENSG00000280022, EGLN2, NASP, PDHA1P1,
RBM33-DT, ALG13, CCDC136, CNP, LAPTM5, LRRC34, RNA5SP440, ANKRD55, NOTCH2P1, NIN, ENSG00000239944, BSN-DT, TOP1MT, ENSG00000262099, CTBP2, ZNF213, MCM8, PPFIA1, SCP2, ZNF581, R3HDM1, S100A4, HNRNPD, IL6R, PDIA4,
RNF187, ATP10D, ENSG00000270419, AC008438.2, LINC01833, TTC14-DT, ENSG00000137843, STX16, KIAA0513, ENSG00000258539, ZMIZ1-AS1, RNU6-797P, AHCYL2, PLRG1, C1RL, PLPP1, RASGRP3, IFI30, TLK1, AC009107.1, MTURN, ENSG00000220804, IGDCC4, GINS2, DDX19A,
PATL2, SCRT1, SPP1, RAN, IFT46, SNRPD2, SNHG5, SREBF2, ITPR3, MERTK, SMYD2, RPL15, HECTD1, RNU6-960P, SUGT1P4-STRA6LP-CCDC180, NCBP2L, NAE1, ATAD2B, MIR4428, OGFR, ENSG00000228667, HMX2, AC010654.1, RPL36A-HNRNPH2, SUGT1P4-STRA6LP,
SLC9A7, PPM1N, TMEM140, SYNE3-AS1, ENSG00000268061, IGLV3-32, CAMK1D, LOC105371296, EDARADD, ERMAP, SLC27A1, INTS1, ID2, ENSG00000283440, ENSG00000244879, FAM43A, LINC01366, NELFA, ARHGAP21, FUS, ENSG00000271784, FAM53A, RNASE6, CDS2, MIR3686,
COX6C, RMND5A, IQCH-AS1, PTMA, NBDY, ENSG00000259164, SRM, ZNF579, RNA5SP283, AC137590.2, TUSC2, ENSG00000259066, LONRF3, NFE2L1, LINC02870, PLEKHF1, ENSG00000216378, IFT22, PPP2R1A, ENSG00000226912, AL133396.2, ENSG00000223503, TMPRSS15, MFSD2A, RNU2-63P,
STK11IP, AC074286.1, TM4SF19-AS1, PKN1, PSMB4, WDR81, RN7SL521P, TCF12, AL050338.1, HOXC9, DLAT, SRPK2P1, EPHB6, IPO13, ANKMY2, USP38, AC063977.6, ZNF888, KIF13A, DENND6B, AAAS, IL21R, APOBEC3B, AC012150.1, TUBGCP2,
IZUMO4, RCBTB2, EMP1, CHD6, SLC30A1, CETN3, LOC729732, ENSG00000267699, PARP9, LINC01619, IDUA, SLC4A5, MARK4, ADORA2A, CDH3, ASF1B, RNU6-553P, RGS9, OGFOD2, ABCB7, MGAT4B, HOMER3, GFRA2, TRUB2, ANKRD6,
PTPN18, VTN, ASXL1, HSDL1, KLHDC2, SAP18, TMEM272, ANKRD34C-AS1, CDK14, ENSG00000223488, CFAP210, VAT1, NPL, FAM185A, PTPRA, SP140L, DDX59-AS1, CTDP1, REPIN1, NCKIPSD, CROCCP2, PECAM1, MX1, HDHD3, SLC9A1,
ENSG00000265316, NANOS1, WDR12, PORCN-DT, STXBP5-AS1, PPP2CB, MAPKAP1, NAPRT, IDH3A, SERPINB2, PYROXD1, RBAK-RBAKDN, ENSG00000279422, NFAT5, SLC66A2, ARPP19, ENSG00000255760, GPD2, CAMSAP1, ENSG00000244573, DLD, RTCB, EXOSC9, SH3BGRL, ADHFE1,
MICA, GALNT4, MIB1, CHST13, ZNF440, CHERP, CXXC5, NR2F6, CENPT, AC068987.2, ACTN1-DT, PWWP3A, LAX1, AL451085.1, HSPA4L, ITPKB, TLE5, SNHG20, MSH6, H2BC20P, ENSG00000258569, KCNB1, HFE, RGL3, ZNF10,
DAB1, LOC791091, RNF144B, PLAUR, ENSG00000280134, MRPS30-DT, KICS2, ENSG00000253477, EPHX1, MBD3L1, CTTNBP2NL, AC074327.1, PHLDA3, HMGN4, PRX, TSLIG3C, IFFO1, DTWD2, MOB4, ENSG00000278999, ENSG00000242735, MAPK8IP3-AS1, PDSS1, INTS10, ENSG00000248693,
OMA1, EZH2, EPS15, DEAF1, CRELD1, ENSG00000228839, VPS33B-DT, PANX2, ENSG00000250914, UTP14A, ST6GALNAC6, PKP3, TTYH3, LOC124900398, ENSG00000237092, EEF1D, ENSG00000279322, LOC101929609, SCN4A, ENSG00000279063, AP000892.1, BLTP2, SAXO5, ENSG00000267299, MOB1A,
GMCL1, KAZALD1-DT, CAPN7, GRB2, ENSG00000271581, SYNRG, ENSG00000230595, ENSG00000227959, AC007493.2, ENSG00000245526, CYB561, CDK5RAP1, HCCS, PLBD2, RAI1, LPAR1, NBPF26, MAPK14, RETREG1, SLC25A13, CHAMP1, TECPR1, AL450468.1, C8orf58, PRKACA,
TRAM2, VCP, TMEM97, TTC14, EIF2AK2, PUS3, AP5B1, IL1RAP, VIPAS39, RPL26L1-AS1, SLC8A1, MYCBP2, HDGF, ECHDC1, AL357314.1, ATP8B1-AS1, KBTBD2, BCAR1, DNAJC19, TRAV8-3, WDR11-DT, HSDL2, ENSG00000267582, JAZF1, LSM7,
GPATCH4, B2M, CASP8AP2, EPM2AIP1, STEAP4, RAB5B, AP001453.1, LOC105372705, PRELID3A, TMC8, SLC35D2, HAGHL, ZNF641, CLN5, IL23A, PDZD8, ENSG00000226419, B9D1, LHFPL5, MEST, C1orf198, IGF2BP3, AZU1, EMD, B3GNT5,
AC026470.2, CDC20, CCDC86P2, MPZL1, RP2, CHKB, AC006960.3, ENSG00000248121, CCDC88C, PROK2, CPSF1, FMNL1, CPQ, SLC25A36, GDE1, NDUFAF8, LRRC8E, RNY4, LINC01121, AC004839.2, MTRES1, MILR1, LAMA3, MSH5, ATP23,
WDR25, MAML1, MAFG, MAP3K4-AS1, TRDMT1, MAOA, CENPS-CORT, STRADA, SAMD13, GPCPD1, AC009097.4, RPS6, TBX6, RPL23AP7, ENSG00000279748, SLC4A7, ZNF490, C16orf46, IGLV3-9, PLEKHJ1, ADGRA3P1, LOC105369885, ENSG00000279650, SMIM5, MCC,
AC009118.1, ENSG00000268858, MARCHF6, ENSG00000237753, RAB30, PREP, GLIPR1, BIVM, AC092171.4, AC026803.2, TMEM156, KLF2, DTX3L, RELL2, PIK3IP1, TLDC2, LOC100422399, MIR4505, UNKL, C16orf95, WEE2-AS1, LCP1, MIR4525, NOL8, CPOX,
AC091133.3, CACHD1, EDIL3-DT, LSM6, SYT5, TRIM35, ANAPC13, MPP2, MMP28, PCCB, ESAM-AS1, GPSM3, STRN3, MIR1976, ENSG00000258082, ENSG00000201533, FAIM, AL442128.2, ACSL3, ATF7IP, ADGRV1, ACSF3, AC004771.3, AC005972.1, DNAH7,
ZNF160, DNASE1, TRIM27, PRDX4, TFRC, EVI5L, U2AF2, B3GALT4, SLC7A5P1, CEP76, AC005632.3, SOX18, SYNE1, NBPF9, MIR99AHG, IK, LOC107984851, NHSL2, TRIM56, C19orf73, ZNF551, PTK6, HRH4, AC064807.3, ENSG00000273444,
ARAP3, LSM2, HMOX1, SHFL, IRAK2, ALG10B, PITPNB, LRRC37B, EIF2AK1, SLC75A1, ZNF260, PSME2, BLCAP, CEP170, ENSG00000247381, ENSG00000270872, AC095057.2, RRAGD, ZC2HC1A, LINC02611, PTPRN, GGPS1, SRSF6, TPD52L1, NVL,
ENSG00000224157, C11orf58, CHFR, CAMKK1, ENSG00000232046, TERT, FCRLB, CALR, SMIM7, GBA1, ZCCHC7, ENSG00000272734, AL121890.3, SELENOOLP, IRF2, FSTL3, ZBTB32, DCUN1D5, ENSG00000267110, TDRD10, RRBP1, TTLL4, SAMD9, AL663074.1, DGKQ,
SH3GLB1, ENSG00000225173, OCEL1, FOXP4-AS1, AC099343.2, PDXDC2P-NPIPB14P, IQSEC1, KIF26B-AS1, FAM86B3P, ADAMTSL4, DMRT2, PGBD1, STAU2, AL596094.1, TMEM123, AC005786.2, TSPAN13, WASHC2FP, FGF18, LINC01485, FUT3, YBX1P7, AL669970.2, ZDHHC5, LAMTOR1,
MICAL3, ERCC4, POP1, CMKLR2, SNF8, AC008115.3, CSF1, MSMP, KPNA3, EIF3D, AC064805.1, AC073263.2, IL2RB, MMD, ADGB-DT, ENSG00000249240, ENSG00000178636, DARS1, CCAR2, AC010913.1, UBP1, PAXIP1, CLDN23, WDR11, ENSG00000245958,
PVR, ENSG00000124593, MAP4K4, BMP2K, TMEM92, AC127024.2, TYMS, TIA1, MDFIC, LPGAT1-AS1, BGLAP, OXTR, SGK3, ENSG00000256377, TOMM20L, C12orf76, CD2AP, ENSG00000231711, REV1, RABGAP1L, RPL37A, PAFAH1B3, TTC7B, LINC00528, FASTKD3,
PTPN4, ENSG00000255292, ENSG00000188477, CKAP2-DT, TAOK3, SLC27A4, ALKAL2, PAXBP1-AS1, MYBPH, OAT, ATXN2L, ADGRL1-AS1, ENSG00000267036, CRIM1, NEDD4, FAM47E, ENSG00000280367, RUSF1-DT, ENSG00000277427, AL592071.1, CHMP4B, ENSG00000254554, QDPR, PNPO, CSNK2A2,
SEMA6A, ENSG00000228848, KLHL36, TRGV4, CHP1, KIAA0319, GYG1, ENSG00000224344, WFDC2, HEATR6, ENSG00000111850, BTBD7, SMARCAD1-DT, KBTBD3, TSHR, TMEM170A, CDH13-AS2, CEP70, NEURL3, STXBP2, RNY1P1, PDE4C, TTC39A, DDIT4-AS1, AC073842.2,
HMBS, HNRNPR, SMIM10L2A, RPS5, CLN8, LOC101927468, TMED7, USP46-DT, HLA-C, RHBDD2, ENSG00000245904, COPS6, EME2, FRG1HP, AKR1D1, KCNJ2-AS1, FNTB, AP002892.2, ARHGAP9, PDCD1LG2, ENSG00000275646, ENSG00000279227, ENSG00000269026, CELF6, RNF212,
BNC2, AC007881.2, DIO2, MYB, GLMN, PDS5A, MIR532, RNVU1-28, ENSG00000252410, KDM4B, RNU4-9P, CDK17, GATA2, ITPRIPL2, SREK1IP1, DGKZ, OSER1-DT, ANXA2R, MCTP1, AL135818.1, SIVA1, ATP5F1E, SAMD4A, NRIP3-DT, IFIT3,
MBOAT7, BMS1P4, FAM151B-DT, METTL21A, CABIN1, TLN1, C1QBP, HHAT, ENSG00000254638, AC126763.1, TPH2, FNTA, SELENOF, NPLOC4, ENSG00000230731, LINC02026, VAMP2, SCRT2, MVD, SYT9-AS1, MEF2D, ENSG00000225975, TMEM129, PARP10, ACOT7,
C17orf75, ENSG00000280220, SESTD1, USP30, MTHFD1L, MYD88, AC108868.2, ENSG00000282278, HMGN5, PNMA1, NOP10, GNA11, C22orf39, ENSG00000280221, PTH1R, ENSG00000255234, DHRS7, ADGRL2, AL355303.1, CARD8, MTMR1, ZNF414, ERLIN2, NARS2, PRKCZ,
DSCR9, NEU1, FOXO3, NRROS, AGL, MRPL28, HOXA10, MMP7, RPUSD1, GNB5, ENSG00000181222, LINC02734, FHIP2B, SIN3A, PLCL2, CRELD2, GOPC, ZNF420, ENSG00000230695, ENSG00000230910, ZNF516, IL31RA, CCZ1B, ENSG00000267764, PLS1,
RBM28, TPD52L2, AL158832.1, OCRL, ENSG00000274874, TRPM3, CELSR2, ABCG2, ENSG00000237004, DIS3, KLHDC8B, CSF3R, NPR3, CCDC13, HES6, UBXN7, SIGIRR, CORO7, G6PD, PTGES2, CRIM1-DT, ACADM, ZNF83, AP001496.1, HK3,
ENSG00000275406, ERLN, TMEM135, ENSG00000248493, PLAAT5, CIPC, IRS1, ITGA4, MOV10, GSAP, SMARCE1, PRKCA, NMRK1, CFAP54, RHOB, ENSG00000256164, RIDA, SIRT5, PCBD1, LINC02453, HJURP, LYN, CASP4, RHOF, CHST10,
NCK1-DT, SEC62, NOP2, ZNF621, CD86, DRAM2, ENSG00000240666, IRF6, ZNF829, AC022364.1, TPM4, RNU6-163P, ARPC4-TTLL3, DOK2, LOXHD1, ENSG00000217404, AARSD1, RLIG1, ENSG00000141858, CRBN, NBPF25P, IL1R2, OSM, BNIP3L, ENSG00000251151,
ADD2, PCDHB11, AKR1A1, AL512604.3, USH1G, ENSG00000272282, ENSG00000253882, SLC9A3-OT1, MTCP1, GRK6, MIR4733HG, ENSG00000246100, SLC71A1, SIRPA, GLT8D2, JADE1, C6orf120, ENSG00000176659, TNFRSF1A, FPR1, BBS9, MTUS1, ENSG00000256632, TUT4, ULK1,
LINC02525, PAK1IP1, ENO1, DEXI, TUBA3FP, RSAD1, CHMP4A, RPS6KA3, ZNF200, VAMP5, TCHP, TIGAR, MRPS11, ENSG00000271099, ARFIP2, C11orf97, GCH1, NCKAP1L, AL136982.7, CARD10, THTPA, ENSG00000224220, LINC01145, LOC100128059, VPS53,
RAB34, ENSG00000259205, PLPP5, P3H2-AS1, LRIG2, OS9, SNUPN, PHF13, ENSG00000244627, PHIP, PIK3R1, ENSG00000233661, ATR, LINC02541, ENSG00000230866, IRF3, CISTR, TRIM33, CDCA4, OXR1, RUNDC3A, SLC35F2, AC118754.2, TBC1D9-AS1, TRBV9,
EEIG2, C2CD2, RBM15B, ENSG00000226500, ATP1B1, LY86, CASS4, MIR3154, UGDH-AS1, TMEM64, MAPKBP1, AC092720.1, ENSG00000229289, LZTS2, CKLF, SPOCK2, YIF1A, UBXN4, SCYL3, LINC00680, TGS1, KCTD8, DTNB, AC009950.1, LINC02980,
DNAJB2, PHF3, TENM4-AS1, MICAL2, ENSG00000203709, DCTD, CYB5R5, OR8B6P, GPR153, PPARG, CD44, PCBP2, GLYR1, HPS4, ENSG00000229672, CSTB, TPD52, ENSG00000227813, FRAT2, EIF4BP5, AC009093.4, EPB41L5, ORMDL2, MEMO1, WDSUB1

Factor: BRD7 (bromodomain containing 7)
